TG(24:1(15Z)/18:2(9Z,12Z)/20:4(8Z,11Z,14Z,17Z))
Homo sapiens, Harmonizome dataset HMDB Metabolites of Enzymes

Link: http://www.hmdb.ca/metabolites/HMDB52168
Set type: metabolite
Association: protein-metabolite associations by manual literature curation
Measurement: association by literature curation

Genes (34):
- APOC3 (apolipoprotein C3)
- PLB1 (phospholipase B1)
- LIPG (lipase G, endothelial type)
- PNPLA4 (patatin like domain 4, phospholipase and triacylglycerol lipase)
- LIPE (lipase E, hormone sensitive type)
- PNLIP (pancreatic lipase)
- APOA1 (apolipoprotein A1)
- APOB (apolipoprotein B)
- LIPC (lipase C, hepatic type)
- CEL (carboxyl ester lipase)
- DGAT2 (diacylglycerol O-acyltransferase 2)
- CPT2 (carnitine palmitoyltransferase 2)
- P4HB (prolyl 4-hydroxylase subunit beta)
- PNLIPRP1 (pancreatic lipase related protein 1)
- LIPA (lipase A, lysosomal acid type)
- LIPF (lipase F, gastric type)
- CETP (cholesteryl ester transfer protein)
- MTTP (microsomal triglyceride transfer protein)
- MOGAT3 (monoacylglycerol O-acyltransferase 3)
- LPL (lipoprotein lipase)
- CPT1B (carnitine palmitoyltransferase 1B)
- SLC27A1 (solute carrier family 27 member 1)
- CES1 (carboxylesterase 1)
- CD36 (CD36 molecule (CD36 blood group))
- APOE (apolipoprotein E)
- PNLIPRP2 (pancreatic lipase related protein 2 (gene/pseudogene))
- DGAT1 (diacylglycerol O-acyltransferase 1)
- MGLL (monoglyceride lipase)
- CPT1A (carnitine palmitoyltransferase 1A)
- MOGAT1 (monoacylglycerol O-acyltransferase 1)
- APOA5 (apolipoprotein A5)
- APOA4 (apolipoprotein A4)
- MOGAT2 (monoacylglycerol O-acyltransferase 2)
- PNPLA3 (patatin like domain 3, 1-acylglycerol-3-phosphate O-acyltransferase)
